Organism: Rattus norvegicus
Source: Gene Ontology annotations
Aspect: molecular function
Evidence codes: IEA electronic annotation; ISO sequence orthology; ISS sequence or structural similarity

Genes annotated directly (1):
- Rlig1: enables, IEA; ISS; ISO

GO term: RNA ligase (ATP) activity
Catalysis of the reaction: ATP + (ribonucleotide)n-3'-hydroxyl + 5'-phospho-(ribonucleotide)m = (ribonucleotide)n+m + AMP + diphosphate.
Identifier: GO:0003972
Parent terms: is a RNA ligase activity
